Organism: Mus musculus
Source: Mouse Genome Informatics, Mammalian Phenotype annotations of single-gene genotypes

Genes whose perturbation gives this phenotype (1):
- Dsg2 (desmoglein 2): Dsg2<em1Spin>/Dsg2<em1Spin> PMID:36268721

Further genes annotated to more specific terms (130):
- Aars1 (alanyl-tRNA synthetase 1)
- Abca1 (ATP-binding cassette, sub-family A member 1)
- Ace2 (angiotensin converting enzyme 2)
- Actn2 (actinin alpha 2)
- Adamts6 (ADAM metallopeptidase with thrombospondin type 1 motif 6)
- Adm (adrenomedullin)
- Agtr2 (angiotensin II receptor, type 2)
- Ap2b1 (adaptor-related protein complex 2, beta 1 subunit)
- Arb2a (ARB2 cotranscriptional regulator A)
- Atp2a2 (ATPase, Ca++ transporting, cardiac muscle, slow twitch 2)
- b2b1117.2Clo
- b2b1117Clo
- b2b1163.2Clo
- b2b1163Clo
- b2b1200.2Clo
- b2b1200Clo
- b2b1511.2Clo
- b2b1511Clo
- b2b1594Clo
- b2b1714Clo
- b2b1723Clo
- b2b1879Clo
- b2b2059Clo
- b2b2110.2Clo
- b2b2110Clo
- b2b2140Clo
- b2b2153.1Clo
- b2b2153.2Clo
- b2b2153Clo
- b2b2187.2Clo
- b2b2187Clo
- b2b227.2Clo
- b2b227Clo
- b2b2362.2Clo
- b2b2362Clo
- b2b2696.2Clo
- b2b2738Clo
- b2b370Clo
- b2b383Clo
- b2b827Clo
- b2b842Clo
- b2b904.2Clo
- b2b904Clo
- b2b913Clo
- b2b918Clo
- b2b999Clo
- Casq2 (calsequestrin 2)
- Cav1 (caveolin 1, caveolae protein)
- Cav3 (caveolin 3)
- Chga (chromogranin A)
- Ckmt2 (creatine kinase, mitochondrial 2)
- Cmtm3 (CKLF-like MARVEL transmembrane domain containing 3)
- Ctsl (cathepsin L)
- Des (desmin)
- Dnah11 (dynein, axonemal, heavy chain 11)
- Dnah5 (dynein, axonemal, heavy chain 5)
- Dsc2 (desmocollin 2)
- Egfr (epidermal growth factor receptor)
- Fkbp1a (FK506 binding protein 1a)
- Fkbp1b (FK506 binding protein 1b)
- Foxj1 (forkhead box J1)
- Gaa (glucosidase, alpha, acid)
- Gla (galactosidase, alpha)
- Hdac9 (histone deacetylase 9)
- Hey2 (hairy/enhancer-of-split related with YRPW motif 2)
- Hmga1 (high mobility group AT-hook 1)
- Hras (Hras proto-oncogene, GTPase)
- Idua (iduronidase, alpha-L)
- Ier3 (immediate early response 3)
- Igf2r (insulin-like growth factor 2 receptor)
- Il6 (interleukin 6)
- Ins2 (insulin II)
- Irx4 (Iroquois homeobox 4)
- Itgb3 (integrin beta 3)
- Klf15 (Kruppel-like transcription factor 15)
- Klk1 (kallikrein 1)
- Lama4 (laminin, alpha 4)
- Lamp2 (lysosomal-associated membrane protein 2)
- Lbx1 (ladybird homeobox 1)
- Ldb3 (LIM domain binding 3)
- Lep (leptin)
- Lepr (leptin receptor)
- Lmod2 (leiomodin 2 (cardiac))
- Lox (lysyl oxidase)
- Lrp2 (low density lipoprotein receptor-related protein 2)
- Mapk7 (mitogen-activated protein kinase 7)
- Mb (myoglobin)
- Mir503hg (Mir503, Mir351, and Mir322 host gene)
- Mmp9 (matrix metallopeptidase 9)
- Mrgprd (MAS-related GPR, member D)
- Mus81 (MUS81 structure-specific endonuclease subunit)
- Mybpc3 (myosin binding protein C, cardiac)
- Myh6 (myosin, heavy polypeptide 6, cardiac muscle, alpha)
- Mylk3 (myosin light chain kinase 3)
- Ndst1 (N-deacetylase/N-sulfotransferase (heparan glucosaminyl) 1)
- Nkx2-5 (NK2 homeobox 5)
- Nos1 (nitric oxide synthase 1, neuronal)
- Nos3 (nitric oxide synthase 3, endothelial cell)
- Nppa (natriuretic peptide type A)
- Pfkm (phosphofructokinase, muscle)
- Pkd1 (polycystin 1, transient receptor potential channel interacting)
- Plat (plasminogen activator, tissue)
- Platr4 (pluripotency associated transcript 4)
- Ptpn11 (protein tyrosine phosphatase, non-receptor type 11)
- Rbm20 (RNA binding motif protein 20)
- Robo1 (roundabout guidance receptor 1)
- Rreb1 (ras responsive element binding protein 1)
- Rxra (retinoid X receptor alpha)
- Ryr2 (ryanodine receptor 2, cardiac)
- Scube3 (signal peptide, CUB domain, EGF-like 3)
- Serac1 (serine active site containing 1)
- Shc1 (src homology 2 domain-containing transforming protein C1)
- Shroom3 (shroom family member 3)
- Slc8a1 (solute carrier family 8 (sodium/calcium exchanger), member 1)
- Sos1 (SOS Ras/Rac guanine nucleotide exchange factor 1)
- Srsf5 (serine and arginine-rich splicing factor 5)
- Synm (synemin, intermediate filament protein)
- Tal1 (T cell acute lymphocytic leukemia 1)
- Tbx20 (T-box 20)
- Terc (telomerase RNA component)
- Tnnc1 (troponin C, cardiac/slow skeletal)
- Tnni3k (TNNI3 interacting kinase)
- Trappc10 (trafficking protein particle complex 10)
- Trim54 (tripartite motif-containing 54)
- Trim63 (tripartite motif-containing 63)
- Ttn (titin)
- Vav2 (vav guanine nucleotide exchange factor 2)
- Vav3 (vav guanine nucleotide exchange factor 3)
- Xlch
- Zfp418 (zinc finger protein 418)

Phenotype: abnormal heart left ventricle wall morphology
any structural anomaly of the cardiac wall of the heart left ventricle
Identifier: MP:0031533
Synonyms: abnormal heart left ventricular wall morphology; abnormal heart LV wall morphology
Parent terms: is a abnormal heart left ventricle morphology; is a abnormal heart ventricle wall morphology
Child terms with annotated genes: heart left ventricle hypertrophy (100); abnormal heart left ventricle wall thickness (38)
